Gene list: ubiquitin ligase complex
Species: Homo sapiens
Database: Harmonizome dataset COMPARTMENTS Text-mining Protein Localization Evidence Scores
Description: A protein complex that includes a ubiquitin-protein ligase and other proteins that may confer substrate specificity on the complex. (Gene Ontology, GO_0000151)
Set type: cellular component
Association: protein-cellular component associations from automated text-mining of biomedical literature
Measurement: association by text-mining

Genes (645):
CDC20, SKP1, CUL1, SKP2, PTTG1, PRKN, CDC27, FBXO5, RBX1, RNF31, FZR1, FBXW7, CUL3, CAND1, CCNB1, BUB1B, ANAPC11, CDC16, FBXO43, ANAPC5, CUL2, CDC23, ELOB, SHARPIN, NEDD8,
CDC34, UBE2S, UBE2H, ESPL1, CDK1, ELOC, BUB3, ANAPC10, CUL5, PLK1, ANAPC4, RNF4, RBCK1, DDB1, CUL4B, CUL4A, VHL, UBE2K, CUL7, CDK2, BARD1, BTRC, UBE2M, CDC14A, GMNN,
UBE2D2, BUB1, UBA3, FBXW8, CDT1, CDKN1B, BCR, WEE1, MAD2L2, RARA, DTL, CDC26, GLMN, CCNF, ANAPC13, PFKFB3, COPS5, UBE2C, FBXO45, OTULIN, SPOP, USP44, FLT3, AURKB, CDC6,
CDCA3, CUEDC2, RNF7, FBXO2, HIF1A, FBXO27, ABL2, BRCA1, PTPA, KEAP1, NAE1, FBXO6, ERLEC1, KLHL3, FBXL3, ASB4, KCTD21, FLI1, UBE2E3, RASSF1, OR5I1, CDC20B, ANAPC2, UBE2F, CDC25A,
TP53, MAGEA6, KLHL40, FBXW2, EVI5, UBE2W, CHEK1, ANAPC7, DEPTOR, UBE2N, FBXO25, ANAPC16, TRIM25, APOBEC3G, LRRC41, NEURL2, UBA1, TRIM39-RPP21, SEL1L, DDI1, SUMO3, FBXL5, PLK2, UBD, ELOA,
SGO1, GZMM, SUMO2, UBXN7, NFATC2IP, FBXO11, UBE3A, SYVN1, CDKN1A, FBXL2, CENPE, UBE2D4, FBXW4, FBXO22, KLHL10, KLHL2, TRIM39, USP37, UBE2E2, SMURF2, DCAF1, RNF111, FBXL12, CDC25C, UBE2E1,
UBE2A, HEY1, CDCA5, UBE2I, FBXW5, FBXL16, NFKBIA, FBXO9, MYCBP2, KLHL20, XPC, SF3B3, USP15, FBH1, RAE1, UBE2T, EGLN2, CCNE1, HERC2, USE1, NUSAP1, UIMC1, COMMD1, KLHL12, OS9,
RAD18, FBXW9, ZC3HC1, TBCE, UBE2L3, WWP1, KLHL11, SARAF, UBE2G2, CKAP2L, DNAI7, CDC25B, KCTD6, FBXO4, FBXL14, CYLD, ARK2C, HECTD3, ANK1, EGLN1, CRBN, USP33, CCAR1, DCUN1D1, RNF6,
MAD2L1BP, RNF169, RNF123, TRIP13, RAB9B, NUP98, MDC1, SAT2, ARK2N, EGLN3, NOTCH1, RHOBTB2, RNF125, MDM2, ANAPC1, PEDS1, MYC, SLC35B3, CCND1, SPOPL, DLGAP5, MORF4L2, ATM, PPP2R5D, KCTD11,
TAX1BP1, DUSP1, TK1, RING1, HUWE1, TMUB1, SPRTN, CCNA2, MIIP, SPATC1, PSMD6, TAL2, DDB2, DGKI, KLHL7, TRIM69, ORC6, HOXC10, FBXO32, USP12, CISH, RIPK2, KDM4A, LRR1, RFWD3,
HOXC5, DSN1, NUB1, CHFR, KLHL22, HINT1, TPR, PML, PEDS1-UBE2V1, PIMREG, FER, NEDD4, MAD2L1, CDKN1C, POLH, MRFAP1, MYH11, ASB9, ID2, RNF135, RTN4RL1, NPLOC4, BRWD1, RNF25, FBXL15,
FBXL4, MASTL, CAPRIN2, USP47, TRRAP, UBE3C, NKX6-1, SMAD3, GRWD1, MINK1, RHOBTB3, AURKA, DERL1, HSP90AA1, AXIN1, USP13, GABRE, ATR, KIF18A, RHOBTB1, CD33, USP39, RTN4RL2, AKT1, MIS12,
UBE2D1, COPS3, FANCD2, STAT2, CENPA, PLK4, USP1, CCNY, CKS1B, RAD21, CRY2, CD34, TNFRSF1A, PLCZ1, PHLPP2, IGF2BP3, DTYMK, M6PR, MOAP1, BIRC6, PCNA, MPEG1, BRSK2, DBF4, CDK4,
UBA52, MAK, MALT1, ID1, UHRF2, BIRC2, WEE2, PRCC, POLR2L, METAP2, KLF5, STUB1, IP6K1, SMAD2, IKBKG, MTOR, DERL3, SAMHD1, CDK14, CCNO, PHF20, FBXO3, TRPC4AP, E2F7, PDLIM2,
FBXO24, TOB2, DCPS, TUBGCP3, PSMD4, CHAC1, INVS, SELENOI, PDCD2, MCM2, RTN4R, AMFR, RIGI, PFDN5, RCHY1, ST13, EIF3M, AURKAIP1, PTPN14, KIFC1, FUT4, DDIT4, CKAP2, CDC5L, HSF2,
GLI1, NEUROD2, FAXDC2, SUV39H1, STC1, DNMT1, DNMT3B, UBR1, CBX4, PRC1, SLC49A4, HSPA4, KITLG, BMI1, CCT4, KDM2B, CMA1, CBX7, PAFAH1B1, CBX8, ERCC5, SENP6, ERCC2, CBX2, PRKACB,
MARCHF6, SCML2, ERCC4, DCX, PSMD3, MCPH1, IGF2BP2, PHF8, RNF2, EZH2, PPFIA3, HOXD10, FAN1, METTL13, RPS6KA2, GLS, HELZ, MRE11, ASXL1, H2AJ, H2AC14, H2AC17, H2AC7, H2AC12, H2AC11,
MACROH2A2, H2AC8, H2AC4, H2AZ2, H2AB1, PPP1R10, IL17RC, H2AB2, MACROH2A1, PCGF2, LUZP6, DNAJC2, SSU72, CLTA, VCP, PPFIA1, CCL15, PSMD11, GTSE1, CCNB2, SMC3, L3MBTL2, CBX6, XPA, MCM7,
IGF2BP1, RUNX1, H2AX, BCOR, FBXO44, CNOT1, H2AC20, H2AC18, H2AC19, REV3L, TCEA1, FRAT1, MLLT1, IRS1, RYBP, SOCS5, PCGF1, MTF2, E2F6, TRIM24, MUS81, SH2D1A, NSMCE2, BTAF1, H3-7,
H3-3A, H3-3B, SUZ12, PCGF6, KIF20B, PHC1, MKLN1, TACC3, TDP1, NOD2, TUBA1A, CCNA1, EPAS1, YAF2, NINL, PIAS2, CARD11, FOXG1, NCAM1, LATS2, NMRAL1, VIM, CDKN2A, CDX2, IGLV7-43,
PHC3, NPHP3, ZFP42, TNF, SLC39A2, PIAS4, PHC2, KIF4A, SKA3, LOXL1, MAST4, USP11, DOT1L, RELN, SENP1, CRYBB2, EPN1, BCL10, PGM3, CENPH, PRMT8, CYCS, ZW10, PIAS1, NDC80,
BRD7, LINGO1, ITGA2, RAD52, HSPA1B, RUVBL2, MLLT3, BRCA2, IGF2, USP7, NPM1, SMARCA2, PHF19, EED, ERC1, DLL1, CD7, ISG15, PDSS1, CD19, TAB1, MOV10, SLC4A4, TRIM9, FLNA,
RNF8, TNFAIP3, CANX, TOB1, SMARCA4, SFMBT1, NLK, KIF14, PDCL3, SUV39H2, HSPA1A, FBXO28, CD9, DEK, SYP, CHMP2A, ASCL2, WT1, TAL1, MECOM, BRAP, ITGAM, SLC17A5, CLOCK, KLF10,
PARVB, HMBS, TWIST1, HOXC13, ASRGL1, MMP8, FBXO17, MGAT5, CREB1, CCND3, XIAP, UBC, ING3, WNT1, CIRBP, PDGFB, BTG2, CLIP1, BTK, RPS27A, NFKBIE, GPI, KMT2A, NANOG, JARID2,
MAP3K7, UBB, HIPK2, CAND2, STRA8, NOD1, SETD7, COX5A, CFTR, KDM6A, SRSF2, RAG1, RIPK1, GGH, CASP8, KLF4, SMAD9, MAVS, PSMD14, HLA-G, CHAF1A, YY1, ACHE, INSR, RNF168,
PCDH8, HDAC7, CBL, YWHAB, TRAF3, CRY1, SAE1, MNX1, MYB, SNRNP200, PHGDH, PRMT2, HCFC1, KMT2B, UBE2B, ACE, IFNAR2, YAP1, EYA1, NEK2
